# GOBP_MULTICELLULAR_ORGANISMAL_REPRODUCTIVE_PROCESS

Organism: Mus musculus
Source: MSigDB 2026.2.Mm, GO biological process

multicellular organismal reproductive process

Members (1178):
Wdr48, Dbh, Ncaph2, Bcap31, B4galnt1, Pafah1b3, Tpst2, Cibar1, Cdh1, Kash5, Ttll3, Plekha1, H1f7, Ddx4, Lrrc8a, Catsper2, Bmp4, Xlr, Slit3, Zfp148, Suv39h2, Rgn, Rpl37, Morc1, Gm21812,
Dmrtc2, Ago4, Lif, Tbata, Cul4a, Oosp2, Tuba8, Mmp2, Ereg, Ythdc1, Zar1l, Adad2, Oog1, Psme4, Sox9, Abcg2, Ptger4, Plcb1, Tnp2, Fst, Mycbpap, Gm29554, Adgb, Cenpv, Rpl27a,
Adnp, Gm6121, Ptafr, Ccnb1, Hmgb2, Tex19.2, Nlgn4l, Gm20824, Rpl7a, Spaca3, Mast2, Rplp2, Hoxa9, Pcyt1b, Spin2f, Prdx3, Lypd4, Rpl27, Axdnd1, Nr2f2, Dnd1, Tnfaip6, Arrdc5, Ccnb2, Dynll1,
Inhba, Qki, Ap3b1, H1f1, H1f6, Pde4d, Cfap157, Mertk, Cib4, Tbc1d21, Adamts16, Bbs2, Btbd35f26, Atp1a4, Hcn1, Meig1, Izumo1, Kmt2d, Dhh, Tdrd6, Smad4, Ptk2b, Pank2, Gm21118, Gm5169,
Gm20911, Fignl1, Sppl2c, Mov10l1, Esr1, Fbxo24, Btbd35f6, Akap4, Ppp3r2, Hoxa11, Slc6a4, Aspm, Mcm8, Cep131, Capza3, Galntl5, Hdac2, Styx, Taar5, Dmc1, Gm21854, Trpc2, Gm2012, Spdya, Acrbp,
Fndc3a, Septin12, Tsga8, Dicer1, Gm20821, Tubg1, Th, Cyp1a1, Lrrk2, Inpp5b, Smad1, Eif2s3y, Limk2, Nodal, Actl9, Ncaph, Zfp42, Garin2, Strbp, Prl8a2, Kat5, Pnldc1, Racgap1, Gm20825, Ctdnep1,
Dmrta1, Gpx4, Chtf18, Klhl10, Btbd35f14, Cfap119, Bcl2, Sox30, Cfap54, Alkbh5, Wdr54, Cfap43, Chrna7, Thrb, Gm5168, Nlrp14, Mfsd6l, Fer, Parp1, P2rx1, Hmga2, Hsf5, Acvr1, Prkaca, Paip2,
Catsperz, Gm20834, Kat8, Larp7, Mkks, Gm28040, Cep112, Nanos1, Gli1, Btbd35f15, Tacr1, Zmynd12, Tppp3, Rpl7, Ift27, Fsip1, Spata16, Odad3, Trp53, Ccnyl1, Cyp11a1, Dcaf13, Usp42, Ptx3, Sox8,
Ctcfl, Fancb, Spata32, Ropn1, Ntrk1, Cox7b2, Bmpr1b, Gk2, Pacrg, Kif18a, Acr, Mos, Nr5a1, Ccin, Klk14, Gm21469, Cdkn1c, Ncoa2, Fbxo47, Adrm1, Orc4, Grb14, Rplp1, Tesmin, Ptprn,
Eif2s1, Txndc8, Acox1, Spag17, Fev, Hmx3, Btbd35f1, Gdf10, Hormad1, Sass6, Fhad1, Mtor, Mir34b, Adad1, Mir449a, Dcaf17, Spin2e, Fkbp6, Gm14525, Men1, Garin5a, Marf1, E2f1, Ccdc188, Dpy19l2,
Gm1993, Npff, Fzd4, Cnbd2, Drc7, Drc1, Ash1l, Spaca1, Ddx20, Rbm46, Gm20830, Akap9, Sgpl1, Meiosin, Cby3, Rpl34, Gm28961, Gm5935, Brinp1, Dnah7b, Oxtr, Ak7, Fshb, Rpl31, Tdrp,
Rec114, Creb3l4, Snrpa1, Foxj2, Bnc1, Xlr3a, Tcf23, Mir449b, Sp3, Vip, Prss42, Ndp, Cep78, H2ax, Vdr, Spata22, Tex15, Rpl38, Bmal1, Arhgap33os, Sp1, Gm21996, Gata4, Dnaaf3, Smcp,
Igf1r, Gnaq, Prnp, Lgr4, Zfp57, Rpl35a, Dnah7c, Prdx4, Ube2q1, Jag2, Ybx2, Ddias, Zfp296, Pithd1, Phc2, Kit, Gm28919, Tspan8, Prdm14, Calca, Lhcgr, Insl3, Bcl6, Gm20890, Ctsh,
Garin1a, Crem, Gabrb1, Dbil5, Gm21095, Gm773, Rxra, Immp2l, Pten, Iqcn, Rad51c, Agt, Pabpc1l, Tssk6, Gsr, Esp1, Spef2, Nsun7, Gm21858, Slc2a8, Stat5a, Gm20852, Mybl1, Tbc1d20, Btbd35f17,
Agrp, Abat, Tmem203, Septin1, Zpbp, Dnhd1, Sycp2, 1700013H16Rik, Bcl2l11, Ccdc28a, Cfap61, Cenpe, Insl6, Slirp, Gm20854, Emp2, Foxa3, Brca2, Ccdc62, Nppc, Ddx25, D1Pas1, Cldn11, Drd4, Adam7,
Rpl15, Pmfbp1, Gm28102, Spin1, Gabrb3, Apob, Trim75, Morc2b, Cfap97d1, Stat5b, Skil, Hoatz, Afp, Tekt3, Rpl13, Catsper3, Ptgs2, Esp22, Ssty1, Rpl19, Gm29276, Ttll1, Axl, Trim28, Shcbp1l,
Sh3pxd2b, Cdc25b, Shh, Gnas, Spink2, Tesk1, Catsper4, Agfg1, Ndc80, Nos3, Fam170a, Pebp1, Gm2030, Asz1, Dazap1, Prss44, Ptger2, Bbs4, Rab24, Tcp11, Btbd35f24, Tssk1, Rb1, Crebrf, Kdm2b,
Rpl36, Sgo2a, Stau2, Mastl, Pou4f2, Mns1, Ica1l, Nsun2, Stra8, Dnah1, Cep128, Adig, Ttc21a, Prm2, Tial1, Ptn, Ddo, Jam3, Tssk3, Tmem95, Tmem249, Hpgd, Ndc1, Dnmt3b, Rpl35,
Ubb, Acvr2a, Pdilt, Cfap57, Btbd35f28, Plk1, CK137956, Prdm9, Hpgds, Dcaf12, Klf17, Smchd1, Btbd35f27, Cetn2, Pla2g4a, Mcidas, Nup210l, Svs3a, Hoxa10, Spesp1, Mmp19, Gm4297, Cfap58, Yif1b, Xlr5a,
Kalrn, Rpl3, Sfmbt1, Frey1, Cfap53, Spocd1, Prss21, Ccdc136, Cnot7, Gamt, Ace, Edn1, Cyp51, Cited2, Npm2, Cnr1, Ercc1, Sstr1, Ppp3cc, Iftap, Cfap70, Ythdf2, Osbp2, Dnaja1, Ift20,
Cabcoco1, Rpl32, Mamld1, Pgam2, Armc2, Akt1, Spire1, Dedd, Uba52, Spem3, Dld, Lrguk, Rpl17, Tpgs1, Garin1b, Rps6kb1, Calr, Fsip2, Spam1, Bik, Pgr, Spin2g, Btbd35f8, Dnah7a, Adcy7,
Thra, Dnah12, Spin2c, Il18, Stk11, Runx1, Taf7l, Washc5, Zfp628, Cfap47, Piwil4, Gpr149, Foxo3, Spaca5, Sufu, Ccl2, Adam1b, Slc4a2, Ehmt2, Rnf17, Cbs, Npr2, Havcr2, Smad5, Spata6,
Rnf8, Med1, Edn2, T, Rxrb, Pcna, Ndrg3, Meikin, Ptgfr, Kdm1b, Parp2, Eif4g3, Dcaf8, Prok2, Pafah1b1, Tmed2, Rplp0, Slc26a6, Spag16, Pum1, Rpl8, Rgs2, Yy1, Lztfl1, Fancc,
Junb, Zdhhc5, Adamts2, Pygo1, Dnmt3l, Dcst1, Usp26, Dazl, Shisa6, Ppp1r1b, Aurka, Hspa2, H3f4, Fscn3, Stau1, Tcp11x2, Rxfp2, Cep57, Rpl39l, Spata25, Tgfbr1, Alms1, Ythdc2, Spata6l, Fanca,
Dnmt3a, Dcst2, Sun5, Ppp2r1a, Kctd19, Trip13, Tgm4, Piwil2, Spinkl, Il11ra1, Ccr6, Zfp449, Xlr4a, Nanos2, Cntrl, Tdrd7, H2bc1, Septin4, Tmprss12, Ccdc33, Spaca6, Izumo3, Eif2s3x, Magoh, Grn,
Serpinf1, Gsk3a, Crhbp, Spin4, Tle6, Rnf2, Gdf9, Nr0b1, Ovol1, Klc3, Pias1, Cylc1, Zfx, Mta2, Tyro3, Spin2d, Sohlh2, Tdrd9, Asb7, Kif6, Meiob, Rpl4, Iho1, Ddb1, Armc3,
Brip1, Wee2, Wnt4, Mettl14, Slc19a2, Ada, Htt, Cfap206, Zglp1, Clock, Cfap69, Mcm9, Catsper1, Gm20873, Rpl30, Rpl12, Ccer1, Spatc1l, Tm9sf5, Catsperg2, Dkkl1, Misfa, Rec8, Arrb2, Nphp1,
Rnase9, Mapk1, Ssmem1, Pygo2, Kcnq1ot1, Gm20815, Sbf1, Adam1a, Igf2r, Tdrd5, Gm29866, Ppard, Slco6c1, Arid4a, Nek1, Spmap2, Xlr3c, Ccdc38, Acsl4, Cntln, Slxl1, Rpl14, Gm20918, Btbd35f7, Bsg,
Tekt4, Gm21719, Ing2, Rsph1, Zpbp2, Ddx3x, Rad18, Egfr, Esr2, Katnal1, Pln, Ift88, Rfx2, 4930447C04Rik, Tex14, Adgrg2, Ghrl, Mea1, Cit, Ctcf, Tssk2, Rpl36a, Rpl11, Tesk2, Actr3,
Cabs1, Washc1, Hspa8, Pld6, Semg1, Rad21l, Hsf2, App, Epor, Stk33, Hps1, Tdrkh, Celf3, Tmem119, Gm21394, Mapk3, Ezhip, Tex19.1, Wnt3, Utp14b, Tex11, Ccnb1ip1, Fancl, Poc1b, Btbd18,
Rsph6a, Catspere1, Shb, Ggt1, Serpina5, Npas1, Rps6ka2, Zfy2, Bag6, Zmiz1, Fndc8, Itgb1, Gsk3b, Ednra, Nectin2, Chd5, Btbd35f16, Gja10, Casp3, Cip2a, Brme1, Rpl41, Iqcg, Spire2, Cntd1,
Foxc1, Rpl24, Cxadr, Cxcr4, Efcab9, Dlec1, Rpl23, Ddx6, Piwil1, Msh2, Gm28171, Cd9, Ybx3, Rhbdd1, Ube2b, Rpl5, Bmp8b, Cxcl12, Btbd35f18, Ndn, Terb2, Tut7, Retn, Slx, Actl7a,
Septin14, Prl, Csnk2a2, Izumo1r, Prss43, B4galt1, Garin5b, Btbd35f2, Gm20820, Drd5, Gas2, Gpx5, Rad23b, Zcwpw1, Zp3, Cfap91, Bax, Myh9, Rpl28, Stox2, Casp2, Slc26a3, Bcas2, Egr1, Btbd35f10,
Meioc, Fuom, Rpl29, Tut4, Etv6, Gm21117, Armc12, Ccdc181, Mas1, Iqcf1, Sycp1, Cwf19l2, Hmga1, Sox17, Topaz1, Hsf1, Rpl21, Pxt1, Ccdc159, Chn2, Oas1d, Btbd35f25, Slit2, Schip1, Sohlh1,
Dzip1, Drd1, Sycp3, Fxr1, Cfap44, Ptgdr2, Catsperd, Pafah1b2, Ctsl, Stc2, Pgm3, Gmcl1, Catsperb, Vdac3, C2cd6, Pik3ca, Wt1, Gm20914, Tmf1, Ska1, Ptgds, Zar1, Mycn, Fance, Ube2j1,
Defb1, Garin4, Dnah3, Zfp37, Angpt2, Epc1, Shbg, Cftr, Lsm14b, Cckbr, Mlh1, Ttc12, Gmnc, Xlr3b, Sos1, Rpl6, Tssk4, Tbpl1, Btbd35f22, Rpl13a, Xlr5c, Fancf, Spata2, Notch1, Ggn,
Adcy10, Ppp1cc, Atat1, Hdac4, Ift56, Btbd35f12, Tarbp2, Arid4b, Ppp1r9b, Rpl18, Scaper, Grk2, Rpl18a, Sod1, Neurl1a, Msh5, Gopc, Arrb1, Fancd2, Pcsk4, Bckdk, Fer1l5, Ct55, Lyzl6, Pde3a,
Cabyr, Rpl10a, Rab1a, Has1, Aplp2, AU040320, Herc2, Khdrbs1, Lrrc46, Garin3, Tnk2, Mei4, Pdgfra, Zfp541, Vps54, Six5, Fosl1, Bscl2, Tnp1, Nr5a2, Wapl, Rara, Btbd35f21, Hsf2bp, Btbd35f13,
Ccno, Rpl26, Gm21294, Gal3st1, Vps13b, Ttll5, Zc3h14, Spink1, Etv5, Rps6, H2al2a, Top2a, Fbxo5, Oxt, Atm, Bltp1, Igf1, Brdt, Nicol1, Pbp2, Bcl2l1, Herc4, Trp63, Ropn1l, Ttll8,
Ptch1, Btg1, Oprm1, Ccdc183, Ctnnb1, Catspere2, Dsp, Ccdc42, Ccdc146, Ptger1, Fshr, Mfsd14a, Atp2b4, Spem1, Tsks, Slc22a14, Avp, Kpna6, Hyal5, Mael, Patz1, Mir449c, Rpl37a, Ar, Serpine2,
H1f9, Kitl, Jam2, Avpr1a, Sox3, Msh4, Oprk1, Ldoc1, Rpl10l, Mlh3, Tcfl5, Rbx1, Abhd2, Csmd1, Hexb, Ihh, Mapk8ip2, Ddx3y, Ube2a, Kdm3a, Tmem232, Ttk, Llcfc1, Eqtn, Ccdc34,
Bsph1, Tmem262, Ccdc178, Cylc2, Zbtb16, Nr6a1, Npas3, Mstn, Gja1, Cib1, Mecp2, Ift81, Lamp1, Rbp4, M1ap, Nhlh2, Cyp26b1, Rpl23a, Zdbf2, Krt9, Neurl4, Selenof, Foxj3, Spmip7, Cep70,
Mettl3, Sebox, Lin28a, Gm46683, Kdm5a, Fancg, Pla2g3, Tdrd12, Prm1, Grin1, Rsbn1, Zfp830, Sirt1, Hrob, Ptgis, Npy5r, Herpud2, Lyzl4, 3830403N18Rik, 1700102P08Rik, Prmt7, Spo11, Gm28510, Agfg2, Bbof1,
Eed, Cfap52, Slc25a31, Bsph2, Zscan21, Sirt2, Ncoa1, Mei1, Rln1, Mbd2, Spag6l, Prdm1, Ska3, Bmpr2, Nanos3, Adamts1, Celf1, Tdrd1, Dhx36, Src, Rpl9, P2ry1, Crkl, Pdcl2, Ska2,
Fam209, Car2, Rhox8, Btbd35f29, Erbb2, Majin, Stc1, Ccdc63, Tug1, Nme5, Glipr1l1, Dmxl2, Hyal3, Xlr4b, Syce3, Ift25, Fmn2, Xrn2, Dpcd, Xlr5b, Siah1a, Gal, Cfap20, Sry, Vmn2r116,
Pde5a, Cfap65, Hook1, Ros1, Gm20865, Eif2s2, Atrx, Mcmdc2, Cdk16, Atn1, Dnali1, Gm10488, Oca2, Mdk, Bmp8a, Ctsb, Nr3c1, Msh6, Ghsr, Gm5934, Mir34c, Lep, Aff4, Rimbp3, Scmh1,
Gnrh1, Slc9a8, Mfn2, Poc1a, Crtap, Gm21310, Nr2c2, Map7, Cdyl, Dmrt1, Pfn4, 4930451I11Rik, Rspo1, Zmynd15, Ace2, Galnt3, Has2, Sec23ip, Tgfb1, Spata46, Ednrb, Amh, Nrip1, P2ry2, Ubr2,
Btbd35f23, Lgr5, Inhbb

Exact source: GO:0048609
